Organism: Homo sapiens
Source: Enrichr library CORUM
Set type: subunits of a protein complex or assembly
Resource: http://mips.helmholtz-muenchen.de/genre/proj/corum/

Genes (15):
RB1 RBL2 EMD MCM2 H3C10 SAP130 C1QBP HNRNPU NMI H1-1 LMNA MCM6 BANF2 LMNB1 MCM4

Gene set: Emerin complex 24 (human)
